Set: hearing
Species: Homo sapiens
Database: Harmonizome dataset GeneRIF Biological Term Annotations
Description: The series of events required for an organism to receive an auditory stimulus, convert it to a molecular signal, and recognize and characterize the signal. Sonic stimuli are detected in the form of vibrations and are processed to form a sound. (Gene Ontology, GO_0007605)
Set type: biological term
Association: gene-biological term associations from literature-supported statements describing functions of genes
Measurement: association by literature curation

Genes (192):
MYH9, NOS3, RNR2, GRM7, MBP, OTOGL, IFNG, HLA-DQB1, MYO7A, F5, LHX3, CFH, FGFR3, THRB, IQGAP2, OTOG, HSPA1B, RDX, CEP250, CABP2, LHFPL5, GSTP1, TJP2, MBL2, GJB3,
ATP6V1B1, KCNQ4, ADIPOQ, MIF, TMIE, ADCY1, ACTG1, HMX2, TMPRSS3, NOS1, ANOS1, MICA, KCNJ10, XIAP, HSPA1A, TRIOBP, SOD1, SLC29A3, MYO3A, HSPA4, HOXA2, TLR4, PCNA, F2, USH2A,
PCDH15, OTOA, HARS2, CLDN14, USH1C, SOD2, PTPRQ, EYA4, ATP8B1, APOE, DFNA54, GRHL2, TPRN, SYNE4, ACE, DFNY1, TBX2, GJD2, CLDN9, TECTA, OPA1, MTR, DFNA24, NAT2, PON2,
MYO1F, CTBP2, TPMT, PRPS1, ESRRG, ESRRB, KCNE1, NF2, MCHR1, COCH, CAT, GJB2, EPO, SERPINB6, MYO6, MARVELD2, COL9A3, NLRP3, ABHD12, TFCP2, LARS2, UCP1, RSPO1, GJC3, HGF,
PNPT1, EDN1, NR4A2, COMT, OTOF, IL1B, GJB6, SLC26A4, DFNB40, SLC12A2, P2RX2, GIPC3, NOS2, MT-ND1, TBC1D24, MYO1C, MT-CO2, TLR2, TNC, TLR9, ITGA2, STRC, GSTM1, LRTOMT, SHOX,
PMP22, CCDC50, PRPH2, BDP1, CDH23, ATP6V0A4, MT-ND4, GJC1, TSPEAR, LOXHD1, GPSM2, HOXB1, MT-ATP6, DFNB55, FGB, PJVK, GATA3, DFNB45, SLC19A2, POU3F4, POLG, DFNA18, NEUROG1, GRXCR1, KCNQ1,
IL6, SLC26A5, GRXCR2, COL1A1, DNMT1, HLA-DRB1, MTHFR, ITGB3, COL11A2, HMX3, POU4F3, WFS1, CHD7, SLITRK6, TNF, FLG, FABP2, COL2A1, PCARE, KARS1, ESPN, MYO1A, HSPA1L, TMC1, AQP4,
COL4A4, NOG, SIX1, SLC26A1, CDKN1C, GJB4, GSDME, MIR183, SMPX, MT-TS1, GSTT1, TBX4, ILDR1, MYO15A, COL4A6, ANKH, MYH14
